Organism: Homo sapiens
Source: Alliance of Genome Resources disease annotations
Evidence codes: IAGP association of genotype and phenotype; IEA electronic annotation

Associated genes (1):
- GATA3 (GATA binding protein 3): implicated, IAGP | implicated via orthology, IEA based on Gata3 (Mmu)

Disease: hypoparathyroidism-deafness-renal disease syndrome
A chromosomal deletion syndrome that is characterized by autosomal dominant inheritance of hypoparathyroidism, sensorineural deafness and progressive renal failure and that has material basis in chromosome deletion that results in haploinsufficiency of the GATA3 gene on chromosome 10p14.
Identifier: DOID:0060878
Synonyms: Barakat syndrome; GATA3-RELATED CONDITION; HDR; HDRS; HDR syndrome; hypoparathyroidism, sensorineural deafness, and renal disease
Parent terms: is a chromosomal deletion syndrome; is a sensorineural hearing loss; is a hypoparathyroidism; is a nephrosis
